Cholesterol Transport (GO:0030301)
Homo sapiens, Enrichr library GO Biological Process 2026

Set type: genes annotated to a Gene Ontology biological process
Resource: http://www.geneontology.org/

Genes (56):
ABCA1 ABCA5 ABCA7 ABCA8 ABCG1 ABCG4 ABCG5 ABCG8 APOA1 APOA2 APOA4 APOA5 APOB APOC1 APOC2 APOC3 APOE APOM ARV1 CAV1 CD36 CES1 CETP CLU GRAMD1A
GRAMD1B GRAMD1C LCAT LDLR LDLRAP1 LIPC LIPG MSR1 NPC1 NPC1L1 NPC2 OSBP OSBPL2 OSBPL5 RELCH SCARB1 SCP2 SERAC1 SOAT1 SOAT2 STAR STARD3 STARD3NL STARD4 STARD5
STX12 TSKU TSPO2 VAPA VAPB VPS4A
